# HTATIP2

Organism: Homo sapiens
Source: miEAA, miRTarBase mature

microRNAs (2):
hsa-miR-10b-5p, hsa-miR-124-3p
